folic acid-containing compound biosynthetic process
Candida dubliniensis CD36, Gene Ontology annotations

The chemical reactions and pathways resulting in the formation of folic acid and its derivatives.

Identifier: GO:0009396
Synonyms: folate and derivative biosynthesis; folate and derivative biosynthetic process; folate-containing compound biosynthesis; folate-containing compound biosynthetic process; folic acid and derivative biosynthesis; folic acid and derivative biosynthetic process
Parent terms: is a folic acid-containing compound metabolic process; is a modified amino acid biosynthetic process; is a pteridine-containing compound biosynthetic process
Child terms with annotated genes: tetrahydrofolate biosynthetic process (4)
Aspect: biological process
Evidence codes: IEA electronic annotation

Genes annotated directly (2):
- CD36_19030 (tetrahydrofolate synthase): acts upstream of or within, IEA
- FOL1 (trifunctional dihydropteroate synthetase/dihydrohydroxymethylpterin pyrophosphokinase/dihydroneopterin aldolase): acts upstream of or within, IEA

Further genes annotated to more specific terms (4):
- SHM1 (glycine hydroxymethyltransferase)
- MIS11 (trifunctional formate-tetrahydrofolate ligase/methenyltetrahydrofolate cyclohydrolase/methylenetetrahydrofolate dehydrogenase)
- CD36_54340 (GTP cyclohydrolase I)
- SHM2 (glycine hydroxymethyltransferase)
